Organism: Homo sapiens
Source: Harmonizome
Protein domains predicted for gene products based on sequence similarity to known domain signatures

CDCA8 (Cell division protein borealin)
GYS1, GYS2 (Glycogen synthase)
PUS1, PUS3, PUSL1 (Pseudouridine synthase I, TruA, alpha/beta domain)
MDK, PTN (Pleiotrophin/Midkine heparin-binding growth factor, conserved site)
CCDC74A, CCDC74B (Coiled coil protein 74, C-terminal)
NHP2, SNU13 (H/ACA ribonucleoprotein complex, subunit Nhp2, eukaryote)
CLN5 (Ceroid-lipofuscinosis neuronal protein 5)
ATP2A3 (Sarcoplasmic/endoplasmic reticulum calcium ATPase 3)
TIMP1 (Metalloproteinase inhibitor 1)
AKAP12 (A-kinase anchor protein 12)
DLG1, DLG2, DLG3, DLG4 (Membrane-associated guanylate kinase (MAGUK), PEST domain, N-terminal)
ATF2, ATF7, CREB5 (Transcription factor cyclic AMP-dependent, CRE-BP1-type)
GATA4, GATA5 (Transcription factor GATA-4/5/6)
PTHLH (Parathyroid hormone-related protein)
BAG1, BAG2, BAG3, BAG4, BAG5 (BAG domain)
PIGL (N-acetylglucosaminyl phosphatidylinositol deacetylase-related)
IL7, IL9 (Interleukin-7/Interleukin-9, conserved site)
SURF6 (Surfeit locus 6)
CD247 (T-cell surface glycoprotein CD3 zeta/eta subunit)
FAN1 (VRR-NUC domain)
RPL17 (Ribosomal protein L22/L17, eukaryotic/archaeal)
CLPS (Colipase, N-terminal)
POLH (DNA polymerase eta/kappa)
ASXL2 (ASX-like protein 2)
IQCB1 (IQ calmodulin-binding motif-containing protein 1)
SYMPK (Symplekin C-terminal)
SUPT16H (FACT complex subunit Spt16p/Cdc68p)
VANGL1, VANGL2 (Strabismus)
CKAP5, CLASP1, CLASP2, TOGARAM2 (CLASP N-terminal domain)
TMEM218 (Transmembrane protein 218)

Collection: InterPro Predicted Protein Domain Annotations
